G-protein mediated events
Homo sapiens, miEAA, miRPathDB Reactome mature

microRNAs (6):
hsa-miR-1246, hsa-miR-585-3p, hsa-miR-4643, hsa-miR-1268b, hsa-miR-4301, hsa-miR-1268a
